Organism: Homo sapiens
Source: Harmonizome dataset GO Biological Process Annotations 2015
Set type: biological process

Genes (15):
- ABCA1 (ATP binding cassette subfamily A member 1)
- ADAM9 (ADAM metallopeptidase domain 9)
- ASS1 (argininosuccinate synthase 1)
- ETS1 (ETS proto-oncogene 1, transcription factor)
- KLF2 (KLF transcription factor 2)
- KLF4 (KLF transcription factor 4)
- MAP2K5 (mitogen-activated protein kinase kinase 5)
- MAPK7 (mitogen-activated protein kinase 7)
- NCF2 (neutrophil cytosolic factor 2)
- NFE2L2 (NFE2 like bZIP transcription factor 2)
- SMAD6 (SMAD family member 6)
- SMAD7 (SMAD family member 7)
- SREBF2 (sterol regulatory element binding transcription factor 2)
- TGFB1 (transforming growth factor beta 1)
- TGFB3 (transforming growth factor beta 3)

Gene set: response to laminar fluid shear stress
Any process that results in a change in state or activity of a cell or an organism (in terms of movement, secretion, enzyme production, gene expression, etc.) as a result of a laminar fluid shear stress stimulus. Laminar fluid flow is the force acting on an object in a system where the fluid is moving across a solid surface in parallel layers. As an example, laminar shear stress can be seen where blood flows against the luminal side of blood vessel walls. (Gene Ontology, GO_0034616)
Link: http://amigo.geneontology.org/amigo/term/GO:0034616
